leukotriene D4 biosynthetic process
Danio rerio, Gene Ontology annotations

The chemical reactions and pathways resulting in the formation of leukotriene D4.

Identifier: GO:1901750
Synonyms: leukotriene D4 anabolism; leukotriene D4 biosynthesis; leukotriene D4 formation; leukotriene D4 synthesis
Parent terms: is a leukotriene biosynthetic process; is a sulfur compound biosynthetic process; is a fatty acid derivative biosynthetic process
Aspect: biological process
Evidence codes: IBA biological aspect of ancestor

Genes annotated directly (1):
- ggt5a (gamma-glutamyltransferase 5a): involved in, IBA
